Organism: Homo sapiens
Source: Enrichr library GTEx Tissues V8 2023
Set type: genes expressed above or below average in a tissue or tissue sample
Resource: https://gtexportal.org/home/

Up-regulated or higher (98):
DLL3, CACNG4, FRMPD2, GAS2L2, DRD3, SHISA7, SPAG8, CSMD3, SDR42E2, LAMP5, GABRG1, DNAH9, GABRA4, IMPG1, NKAIN4, SPAG17, LHFPL1, KCTD4, LYPD1, LRRC7, RSPH1, SIX3, WNT10B, LRRC74B, KIAA2012,
NWD1, CFAP73, SPEF1, FAM86B2, DNAH7, CHAT, NEK11, CIMIP5, CAMKV, NTSR2, DNAH2, HTR2C, C1orf87, NEK5, NCDN, C7orf57, PTPN5, SNX32, CFAP96, CFAP47, CRB1, ZBBX, OTOF, CDH9, CFAP52,
RGS20, POU3F4, NMBR, GABRA5, TMEM158, PTRH1, WDR49, CAPSL, GPR6, TUBA4B, IL5RA, VWA3A, CACNA1E, GPR52, ARPP21, DYDC2, DRD1, GABRB1, KCNA4, C4orf50, AKAP5, FOXJ1, PDYN, C10orf105, CCDC78,
PRR29, PLPPR1, NME9, OR12D1, TTLL9, CFAP157, ENKUR, RESP18, EFCAB12, CFAP54, SYNPR, KCNK18, HES5, SV2C, PPIAL4G, OR1E2, EFNB3, OR12D2, STOML3, WNT1, HTR1D, SLC47A2, ANKRD66

Gene list: Brain - Nucleus Accumbens (Basal Ganglia) Female 70-79
